MYT1L human tf ARCHS4 coexpression
Homo sapiens, Enrichr library ARCHS4 TFs Coexp

Set type: genes whose expression correlates most with the named gene across public RNA-seq samples
Resource: http://amp.pharm.mssm.edu/archs4

Genes (299):
CAMTA1, AJAP1, SYT16, NUDT3, MYO5A, NRXN3, CSRNP3, NFASC, CTTNBP2, KALRN, RPH3A, KCNA1, CHN1, ATP6V0A1, KIF1B, LRRC49, SCN3A, PPP2R2C, CNTN1, RALYL, AK5, DPP6, CAMKV, RIMS3, SERINC1,
NMNAT2, RBFOX2, MAP1B, DTNA, SOX11, PNMA2, C3orf70, DNM1, KIF1A, ATP6V1G2, STXBP1, IDS, SOBP, PSD2, NAPB, HECW1, FUT9, DNAJC6, UNC80, CDK5R1, NRXN2, LONRF2, SV2A, SLC22A17, ASTN1,
NTM, CTNNA2, SRGAP3, RTN3, SCN1A, UBE2QL1, RUNDC3A, SV2B, SYT1, B3GAT1, APBA1, SVOP, SLC4A10, GPR12, CHL1, ACSL6, CACNB4, CTNND2, ATP9A, ENC1, ZNF483, ADCY1, DOCK3, PPP2R2B, NDST3,
DLG4, KIAA1549L, PCLO, STOX2, ATP2B2, KIF3A, TTC3, RASAL2, GABRB3, AKAP9, ADD2, ADAM22, PRRT2, SULT4A1, SGIP1, AGAP2, SLC24A2, NBEA, GABRA4, PEG3, NCAM1, ZC2HC1A, GRIA2, SCN8A, RAB3A,
GRIA3, MEF2C, DISP2, VSNL1, CRMP1, CADM2, SLC1A2, TCEAL6, ANK3, SRCIN1, ELAVL2, CAMK2B, JAKMIP2, WDR17, ARHGAP21, TUBA1A, CACNG8, GRIK2, GNG3, GRIN2B, ANKRD12, SCN3B, RUNX1T1, STXBP5L, PHF24,
ANKRD36C, SNAP25, SYN2, ARNT2, KCNJ6, CAMK2N1, ST8SIA3, SYP, TTLL7, KCNV1, ANKRD36, ZNF365, GUCY1A2, ATCAY, KIFAP3, APC, STMN1, AKAP6, ATP8A2, SCAMP5, GRIN2A, KCNC2, BSN, ANKS1B, FRRS1L,
NTRK3, APLP1, TRPC5, CDKL5, KIF3C, TMOD2, REEP1, PEX5L, POU6F1, EPHA5, DIRAS2, ABI2, PGM2L1, RBFOX3, NPTXR, ELMOD1, STMN2, PHACTR3, KCNJ9, PAK3, GABRA1, LRRC7, CELF4, KIDINS220, TANC2,
TRMT9B, GRM7, PAK5, KIF5A, DLG2, DYNC1I1, MAPT, KCNA2, PPFIA2, OLFM1, MAPK10, AP3B2, GNAO1, HPCAL4, ATP2B3, PLXNA4, RORB, NDRG4, CALM1, DCLK1, TMEM178B, RBFOX1, MAP2, FRMPD4, PNMA8A,
NALCN, SYT11, ARHGEF9, INA, TCF4, NSG2, MPPED1, CLVS2, PGBD5, PPM1L, GRIA1, PTPRD, SCD5, DAND5, UNC13A, SHC3, TMEM59L, DLGAP1, AMER2, OPCML, RGS7, SNAP91, KCNQ3, RP3-403A15.5, SCN2B,
CACNA1B, CAMK2A, RUFY3, FAT3, CHD5, RHBDL2, LLNLF-187D8.1, TSPAN7, GDAP1, RIMS1, SH3GL2, DLGAP2, ATP1A3, FAM131B, ZBTB20, NREP, RIMS2, GABBR2, GARNL3, MAP1A, SLITRK1, ZBTB8B, PTPRO, STX1B, MN1,
SLC12A5, NYAP2, MAGI2, DNM3, CPEB3, CCDC88A, RAB3C, CELF5, MAPK8IP2, KIAA0408, DPYSL2, SRGAP1, CCDC184, ENO2, PSD3, GRM5, TMEM35A, FAXC, TMEM130, PTPN5, GABBR1, CELF3, JPH4, PLCB1, MCF2L,
KCNQ2, C8orf34, XKR4, ADGRB3, RAB6B, CACNA1E, SEPTIN3, TRIM2, CNKSR2, SLC6A17, DOK6, DPP10, ANK2, ELAVL4, CACNG3, TCEAL2, BTBD8, AKT3, KIF5C, KIAA1549, CLIP3, SYN1, RTN1, PTPRN2
